# PAX5 (paired box 5)

Organism: Homo sapiens
Source: ChEA3 tissue library, all tissues
Content: genes co-expressed with the factor in samples of this tissue

Co-expressed genes (300):
CD19, BLK, CD22, FCRLA, CD79A, FCER2, CLEC17A, TNFRSF13C, MAP4K1, BCL2, IGHM, IRAG2, CIITA, HLA-DOA, MS4A1, TFEB, WDFY4, RUBCNL, FCMR, IKZF3, P2RX5, CARD11, AICDA, IL21R, PLEKHA2,
RFTN1, CD37, GCSAM, PPP1R16B, IL4R, IRF4, TLR10, HVCN1, FCRL1, FNBP1, CSK, CR2, NIBAN3, CARMIL2, DTX1, MEF2B, SYVN1, CD79B, POU2AF1, ST6GAL1, ANKRD33B, CCDC69, TMEM131L, TNFRSF13B, SPIB,
MKNK2, PTK2B, RP11-330H6.5, SWAP70, FCRL2, HLA-DOB, TLR9, RCSD1, PTPN6, ZBTB32, SP140, IRF8, TCF3, LY75, HLA-DQB1, NAPSB, HLA-DMB, PIK3R6, IKZF2, CD180, STAT6, SERPINA9, HLA-DQA1, P2RY10, GRAPL,
LCP1, SYK, CXCR5, GPR55, LAPTM5, CYTH1, ELL3, BTK, TBC1D27P, BTN3A2, MYO1G, FCRL5, RUNX3, BACH2, FCRL3, FAM53B, BMF, TNFRSF8, CLECL1, ATP2A3, SASH3, SEMA7A, CPNE5, TLR7, MOB3A,
CCL22, P2RY8, ARHGAP17, DOK3, DOCK2, CNR2, ZNF318, PIK3CD, TIFA, MCOLN2, CD48, CORO1A, CD70, CD74, KLHL6, HLA-DRB1, RAPGEF1, DGKD, CYB561A3, IRF5, PSD4, NCKAP1L, TMC6, TRAF3, NUP210,
IZUMO4, INPP5D, PIK3AP1, ATF5, ANGPTL6, SH2B2, GPR15, CCDC88B, TCL1B, GRAP, FCGR2B, ENTPD1, SP100, CH507-9B2.1, NFKBIE, TCL1A, IGLC6, MAP3K14, IFNLR1, PRDM2, FMNL3, SNX29, VDAC1P8, RHOH, CD72,
SLAMF6, IKZF1, JADE2, EHMT1, RALGPS2, NCF1C, MTA2, CD80, AC008686.1, SYNE3, TSPAN33, GCM1, PRKCB, HTATSF1P1, AKNA, CCDC88C, CD40, EBI3, TYK2, XXBAC-BPG246D15.9, HCLS1, DENND1C, VPREB3, UBE2J1, ALOX5,
ICOSLG, MBD2, PACS1, FCHSD2, CD53, CFAP251, ARHGAP30, WNT10A, NFATC1, NLRC5, FGD2, ORAI2, VOPP1, GGA2, SEPTIN9, RBM38, WIPF1, BTG1, DUSP2, GRK2, SULT1A1, CD226, SEPTIN6, KLF13, HLA-DMA,
HLA-DPB1, PRDM15, ARHGAP45, ETS1, CYFIP2, LIMD2, HMX3, CSF2RA, TBC1D10C, AIM2, BANK1, NOVA2, STAP1, KDM2B, ACAP1, FAM107B, CBFA2T3, LILRB1, IL16, PITPNM2, ARK2C, BLNK, MX1, TNFRSF14, USF1,
HLA-DRA, BPNT1, SIPA1, PRAMENP, BTBD6P1, RFX5, LYN, LAT2, ZMIZ2, SPN, MAS1, RUBCN, KIAA0040, TMC8, KLLN, PRMT2IP, HLA-DRB3, CYBC1, MYO9B, LILRA4, NTNG1, PLEKHA3, PRKD2, LPXN, RASAL3,
NCF1, PPP6R1, SP110, APBB1IP, NFKB2, RASGRP2, TRAF1, LSP1, ZHX2, COG8, TRIM38, BTLA, CPEB1, PTPRCAP, HLA-DPA1, SCIMP, POLD4, KDM4B, NOP53, ZNF493, RAB12, TTL, DBNL, ADPRH, IER5,
SYNGR2, SNX29P2, IGKV1D-33, IRF1, RP11-354K4.1, VAMP1, RABEP2, PLEKHF2, IGHV1-69-2, USP6NL, FEM1A, BCAS4, CRTC2, UBTF, OAS2, DOCK8, IGHV5-78, STK4, KLHL14, FKBP9P1, BRD2, OR13A1, GMIP, BCL7A, IFI16
